BRAP
Homo sapiens, miEAA, miRTarBase mature

microRNAs (22):
hsa-miR-5696, hsa-miR-656-3p, hsa-miR-6853-3p, hsa-miR-640, hsa-miR-203a-5p, hsa-miR-503-3p, hsa-miR-196b-5p, hsa-miR-5583-3p, hsa-miR-579-3p, hsa-miR-1296-5p, hsa-miR-4474-3p, hsa-miR-4477a, hsa-miR-561-5p, hsa-miR-664b-3p, hsa-miR-4761-5p, hsa-miR-221-3p, hsa-miR-6500-3p, hsa-miR-3115, hsa-miR-3614-5p, hsa-miR-140-5p, hsa-miR-196a-5p, hsa-miR-4318
